Organism: Homo sapiens
Source: Harmonizome dataset PhosphoSitePlus Substrates of Kinases
Set type: kinase
Association: substrate-kinase associations from low-throughput or high-throughput phosphoproteomics data
Measurement: association by data aggregation

Genes (8):
ADRB2, CCR5, CXCR4, OPRK1, OPRL1, OPRM1, SSTR2, TBXA2R

Gene list: ADRBK2
adrenergic, beta, receptor kinase 2. The beta-adrenergic receptor kinase specifically phosphorylates the agonist-occupied form of the beta-adrenergic and related G protein-coupled receptors. Overall, the beta adrenergic receptor kinase 2 has 85% amino acid similarity with beta adrenergic receptor kinase 1, with the protein kinase catalytic domain having 95% similarity. These data suggest the existence of a family of receptor kinases which may serve broadly to regulate receptor function. [provided by RefSeq, Jul 2008] (NCBI Entrez Gene Database, 157)
Link: http://www.ncbi.nlm.nih.gov/gene/157
